# chaperone-mediated protein complex assembly (GO:0051131)

Organism: Homo sapiens
Source: miEAA, GO Annotations indirect mature

microRNAs (454):
hsa-let-7b-5p, hsa-let-7c-5p, hsa-miR-1-3p, hsa-miR-100-5p, hsa-miR-101-3p, hsa-miR-106b-5p, hsa-miR-10a-5p, hsa-miR-1225-3p, hsa-miR-1225-5p, hsa-miR-1226-3p, hsa-miR-1228-3p, hsa-miR-1228-5p, hsa-miR-1229-5p, hsa-miR-1233-3p, hsa-miR-1233-5p, hsa-miR-1237-5p, hsa-miR-1238-5p, hsa-miR-1244, hsa-miR-125a-3p, hsa-miR-125b-5p, hsa-miR-1275, hsa-miR-1277-5p, hsa-miR-1278, hsa-miR-1286, hsa-miR-1293,
hsa-miR-1295b-5p, hsa-miR-1297, hsa-miR-1298-3p, hsa-miR-1302, hsa-miR-1323, hsa-miR-133a-3p, hsa-miR-134-5p, hsa-miR-1343-5p, hsa-miR-139-5p, hsa-miR-140-3p, hsa-miR-141-3p, hsa-miR-141-5p, hsa-miR-142-5p, hsa-miR-144-3p, hsa-miR-146a-5p, hsa-miR-148a-3p, hsa-miR-148b-3p, hsa-miR-152-3p, hsa-miR-155-5p, hsa-miR-15a-5p, hsa-miR-15b-5p, hsa-miR-16-5p, hsa-miR-17-3p, hsa-miR-17-5p, hsa-miR-181d-5p,
hsa-miR-1827, hsa-miR-183-5p, hsa-miR-185-3p, hsa-miR-185-5p, hsa-miR-186-5p, hsa-miR-18a-3p, hsa-miR-1908-5p, hsa-miR-1909-3p, hsa-miR-1912-3p, hsa-miR-193b-3p, hsa-miR-194-3p, hsa-miR-195-5p, hsa-miR-197-3p, hsa-miR-19a-5p, hsa-miR-19b-1-5p, hsa-miR-19b-2-5p, hsa-miR-200a-3p, hsa-miR-200c-5p, hsa-miR-202-5p, hsa-miR-204-5p, hsa-miR-2052, hsa-miR-20a-3p, hsa-miR-20a-5p, hsa-miR-20b-5p, hsa-miR-21-5p,
hsa-miR-211-5p, hsa-miR-2115-3p, hsa-miR-214-3p, hsa-miR-215-3p, hsa-miR-216b-3p, hsa-miR-219a-2-3p, hsa-miR-219b-3p, hsa-miR-221-3p, hsa-miR-222-3p, hsa-miR-223-5p, hsa-miR-224-3p, hsa-miR-224-5p, hsa-miR-2278, hsa-miR-2355-5p, hsa-miR-23a-3p, hsa-miR-23b-3p, hsa-miR-2467-3p, hsa-miR-25-3p, hsa-miR-25-5p, hsa-miR-26a-5p, hsa-miR-26b-5p, hsa-miR-2861, hsa-miR-296-3p, hsa-miR-302b-5p, hsa-miR-302c-5p,
hsa-miR-302d-5p, hsa-miR-302f, hsa-miR-30a-5p, hsa-miR-30c-5p, hsa-miR-30e-5p, hsa-miR-3116, hsa-miR-3117-5p, hsa-miR-3118, hsa-miR-3124-3p, hsa-miR-3125, hsa-miR-3126-3p, hsa-miR-3127-3p, hsa-miR-3133, hsa-miR-3136-5p, hsa-miR-3144-5p, hsa-miR-3149, hsa-miR-3152-3p, hsa-miR-3165, hsa-miR-3167, hsa-miR-3175, hsa-miR-3185, hsa-miR-3190-5p, hsa-miR-3191-3p, hsa-miR-3191-5p, hsa-miR-32-3p,
hsa-miR-320a-3p, hsa-miR-324-3p, hsa-miR-324-5p, hsa-miR-326, hsa-miR-329-3p, hsa-miR-330-5p, hsa-miR-331-3p, hsa-miR-335-3p, hsa-miR-335-5p, hsa-miR-337-3p, hsa-miR-340-5p, hsa-miR-34a-5p, hsa-miR-34c-3p, hsa-miR-34c-5p, hsa-miR-361-5p, hsa-miR-3612, hsa-miR-3613-3p, hsa-miR-3619-5p, hsa-miR-362-3p, hsa-miR-362-5p, hsa-miR-3622b-5p, hsa-miR-363-5p, hsa-miR-3646, hsa-miR-3658, hsa-miR-3659,
hsa-miR-3663-5p, hsa-miR-3668, hsa-miR-3671, hsa-miR-3674, hsa-miR-3675-5p, hsa-miR-3678-3p, hsa-miR-3689d, hsa-miR-3692-3p, hsa-miR-370-3p, hsa-miR-371a-5p, hsa-miR-371b-5p, hsa-miR-373-5p, hsa-miR-374a-3p, hsa-miR-374c-3p, hsa-miR-375-3p, hsa-miR-377-3p, hsa-miR-377-5p, hsa-miR-378a-3p, hsa-miR-3916, hsa-miR-3919, hsa-miR-3926, hsa-miR-3928-5p, hsa-miR-3943, hsa-miR-412-3p, hsa-miR-421,
hsa-miR-424-5p, hsa-miR-425-5p, hsa-miR-4254, hsa-miR-4257, hsa-miR-4259, hsa-miR-4263, hsa-miR-4269, hsa-miR-4281, hsa-miR-4282, hsa-miR-4283, hsa-miR-4286, hsa-miR-4287, hsa-miR-4298, hsa-miR-4300, hsa-miR-4330, hsa-miR-4424, hsa-miR-4433a-3p, hsa-miR-4439, hsa-miR-4443, hsa-miR-4465, hsa-miR-4469, hsa-miR-4483, hsa-miR-4486, hsa-miR-4488, hsa-miR-4489,
hsa-miR-4496, hsa-miR-4505, hsa-miR-4511, hsa-miR-4513, hsa-miR-4514, hsa-miR-4517, hsa-miR-4530, hsa-miR-455-3p, hsa-miR-4639-3p, hsa-miR-4641, hsa-miR-4648, hsa-miR-4649-3p, hsa-miR-4652-5p, hsa-miR-4660, hsa-miR-4661-3p, hsa-miR-4662a-3p, hsa-miR-4665-5p, hsa-miR-4677-3p, hsa-miR-4679, hsa-miR-4682, hsa-miR-4685-3p, hsa-miR-4688, hsa-miR-4692, hsa-miR-4694-3p, hsa-miR-4695-3p,
hsa-miR-4697-5p, hsa-miR-4703-3p, hsa-miR-4706, hsa-miR-4709-5p, hsa-miR-4710, hsa-miR-4712-3p, hsa-miR-4716-3p, hsa-miR-4722-5p, hsa-miR-4723-5p, hsa-miR-4724-5p, hsa-miR-4731-3p, hsa-miR-4731-5p, hsa-miR-4732-5p, hsa-miR-4735-5p, hsa-miR-4742-5p, hsa-miR-4749-5p, hsa-miR-4756-3p, hsa-miR-4768-3p, hsa-miR-4777-5p, hsa-miR-4778-3p, hsa-miR-4781-5p, hsa-miR-4786-5p, hsa-miR-4797-5p, hsa-miR-4801, hsa-miR-483-3p,
hsa-miR-484, hsa-miR-485-5p, hsa-miR-493-3p, hsa-miR-495-3p, hsa-miR-496, hsa-miR-497-3p, hsa-miR-497-5p, hsa-miR-498-5p, hsa-miR-499b-5p, hsa-miR-5000-5p, hsa-miR-5003-3p, hsa-miR-5003-5p, hsa-miR-500a-3p, hsa-miR-500b-5p, hsa-miR-501-3p, hsa-miR-501-5p, hsa-miR-502-3p, hsa-miR-503-3p, hsa-miR-505-5p, hsa-miR-5093, hsa-miR-516a-3p, hsa-miR-516b-3p, hsa-miR-517-5p, hsa-miR-518c-5p, hsa-miR-519d-3p,
hsa-miR-520a-5p, hsa-miR-522-3p, hsa-miR-525-5p, hsa-miR-539-5p, hsa-miR-548a-5p, hsa-miR-548ab, hsa-miR-548ad-5p, hsa-miR-548ae-5p, hsa-miR-548ag, hsa-miR-548ai, hsa-miR-548ak, hsa-miR-548am-5p, hsa-miR-548ap-5p, hsa-miR-548aq-5p, hsa-miR-548ar-5p, hsa-miR-548as-5p, hsa-miR-548au-5p, hsa-miR-548av-5p, hsa-miR-548ay-5p, hsa-miR-548b-5p, hsa-miR-548ba, hsa-miR-548bb-5p, hsa-miR-548c-3p, hsa-miR-548c-5p, hsa-miR-548d-5p,
hsa-miR-548h-5p, hsa-miR-548i, hsa-miR-548j-5p, hsa-miR-548k, hsa-miR-548l, hsa-miR-548o-5p, hsa-miR-548s, hsa-miR-548w, hsa-miR-548y, hsa-miR-550a-3p, hsa-miR-552-3p, hsa-miR-5586-3p, hsa-miR-559, hsa-miR-5590-3p, hsa-miR-5590-5p, hsa-miR-5591-5p, hsa-miR-5680, hsa-miR-5688, hsa-miR-5690, hsa-miR-5692a, hsa-miR-5698, hsa-miR-570-5p, hsa-miR-5700, hsa-miR-571, hsa-miR-576-5p,
hsa-miR-577, hsa-miR-5787, hsa-miR-582-5p, hsa-miR-587, hsa-miR-593-5p, hsa-miR-595, hsa-miR-600, hsa-miR-607, hsa-miR-6079, hsa-miR-6086, hsa-miR-6090, hsa-miR-615-3p, hsa-miR-616-5p, hsa-miR-625-5p, hsa-miR-626, hsa-miR-627-3p, hsa-miR-634, hsa-miR-646, hsa-miR-6499-3p, hsa-miR-650, hsa-miR-6510-5p, hsa-miR-6513-3p, hsa-miR-6516-3p, hsa-miR-6516-5p, hsa-miR-656-3p,
hsa-miR-663a, hsa-miR-671-5p, hsa-miR-6715b-5p, hsa-miR-6716-5p, hsa-miR-6722-3p, hsa-miR-6726-5p, hsa-miR-6728-3p, hsa-miR-6731-5p, hsa-miR-6734-3p, hsa-miR-6735-3p, hsa-miR-6736-3p, hsa-miR-6739-3p, hsa-miR-6743-5p, hsa-miR-6745, hsa-miR-6748-5p, hsa-miR-6751-5p, hsa-miR-6754-3p, hsa-miR-6755-3p, hsa-miR-6756-3p, hsa-miR-6756-5p, hsa-miR-6758-5p, hsa-miR-6764-3p, hsa-miR-6766-5p, hsa-miR-6768-5p, hsa-miR-6769a-5p,
hsa-miR-6769b-5p, hsa-miR-6771-3p, hsa-miR-6773-3p, hsa-miR-6777-5p, hsa-miR-6778-5p, hsa-miR-6787-5p, hsa-miR-6794-5p, hsa-miR-6795-3p, hsa-miR-6798-3p, hsa-miR-6798-5p, hsa-miR-6803-5p, hsa-miR-6804-3p, hsa-miR-6804-5p, hsa-miR-6806-3p, hsa-miR-6807-5p, hsa-miR-6808-5p, hsa-miR-6810-5p, hsa-miR-6817-3p, hsa-miR-6824-3p, hsa-miR-6826-3p, hsa-miR-6827-5p, hsa-miR-6828-5p, hsa-miR-6832-5p, hsa-miR-6837-3p, hsa-miR-6838-5p,
hsa-miR-6846-5p, hsa-miR-6847-5p, hsa-miR-6848-5p, hsa-miR-6849-3p, hsa-miR-6851-5p, hsa-miR-6854-5p, hsa-miR-6855-3p, hsa-miR-6856-5p, hsa-miR-6857-3p, hsa-miR-6859-5p, hsa-miR-6867-3p, hsa-miR-6870-5p, hsa-miR-6873-3p, hsa-miR-6873-5p, hsa-miR-6876-3p, hsa-miR-6880-5p, hsa-miR-6884-5p, hsa-miR-6887-3p, hsa-miR-6889-5p, hsa-miR-6893-3p, hsa-miR-6893-5p, hsa-miR-7-1-3p, hsa-miR-7-2-3p, hsa-miR-7109-5p, hsa-miR-7110-3p,
hsa-miR-7111-5p, hsa-miR-7113-3p, hsa-miR-7152-3p, hsa-miR-7162-5p, hsa-miR-744-5p, hsa-miR-760, hsa-miR-761, hsa-miR-7847-3p, hsa-miR-7855-5p, hsa-miR-7856-5p, hsa-miR-7977, hsa-miR-8054, hsa-miR-8056, hsa-miR-8069, hsa-miR-8085, hsa-miR-8485, hsa-miR-873-5p, hsa-miR-876-5p, hsa-miR-877-3p, hsa-miR-889-3p, hsa-miR-890, hsa-miR-920, hsa-miR-922, hsa-miR-92a-3p, hsa-miR-93-3p,
hsa-miR-93-5p, hsa-miR-939-5p, hsa-miR-940, hsa-miR-942-5p
